# LUAL

Organism: Caenorhabditis elegans
Source: WormBase anatomy annotations

Interneuron, short process in posterior ventral cord

Genes expressed here (25):
- cfi-1 (AT-rich interactive domain-containing protein cfi-1): WBPaper00005226 | enriched, WBPaper00065841
- daf-5 (Ski protein homolog): WBPaper00006425
- eat-4 (Major facilitator superfamily (MFS) profile domain-containing protein;putative vesicular glutamate transporter eat-4): WBPaper00003349; WBPaper00044482; WBPaper00060815 | enriched, WBPaper00065841
- egl-43 (Zinc finger protein egl-43): WBPaper00003422 | enriched, WBPaper00065841
- egl-5 (Homeobox protein egl-5): WBPaper00060123; WBPaper00062521 | enriched, WBPaper00065841
- flp-11 (SPLDEEDFAPESPLQ-amide): WBPaper00024197
- flp-20 (FMRF-Like Peptide): WBPaper00024197; WBPaper00055102; WBPaper00060815 | enriched, WBPaper00065841
- flp-26 (GGAGEPLAFSPDMLSLRF-amide): WBPaper00060815 | enriched, WBPaper00065841
- glr-5 (GLutamate Receptor family (AMPA)): WBPaper00004567 | enriched, WBPaper00065841
- gpa-10 (Guanine nucleotide-binding protein alpha-10 subunit): WBPaper00003465 | enriched, WBPaper00065841
- gpla-1 (Bursicon): WBPaper00035174
- inx-11 (Innexin;Innexin-11): WBPaper00034741 | enriched, WBPaper00065841
- inx-13 (Innexin): WBPaper00034741
- inx-7 (Innexin;Innexin-7): WBPaper00034741
- itr-1 (Inositol 1,4,5-trisphosphate receptor itr-1): WBPaper00003693 | enriched, WBPaper00065841
- lin-41 (Protein lin-41): WBPaper00061922
- nlp-13 (Neuropeptide-Like Protein): WBPaper00004975
- ocr-2 (Ion transport domain-containing protein): WBPaper00060815
- pdf-1 (Pigment dispersing factor homolog pdf-1): WBPaper00041718; WBPaper00060815
- seb-3 (G_PROTEIN_RECEP_F2_4 domain-containing protein): WBPaper00049735 | enriched, WBPaper00065841
- ser-2 (G-protein coupled receptors family 1 profile domain-containing protein;Tyramine receptor Ser-2): WBPaper00006180
- sgk-1 (Serine/threonine-protein kinase sgk-1): WBPaper00013413
- srab-12 (Serpentine Receptor, class AB (class A-like)): WBPaper00024667 | enriched, WBPaper00065841
- unc-9 (Innexin;Innexin unc-9): WBPaper00034741 | enriched, WBPaper00065841
- zag-1 (Zinc finger E-box-binding homeobox protein zag-1): WBPaper00055360; WBPaper00060123 | enriched, WBPaper00065841

Genes expressed here: WBPaper00060123 (15):
- ceh-89 (Homeodomain-only protein)
- ceh-82 (Homeobox domain-containing protein)
- ceh-58 (Homeobox domain-containing protein)
- zfh-2 (Zinc Finger and Homeobox;Zinc finger homeobox protein 4;Zinc finger protein)
- nsy-7 (Transcription factor nsy-7)
- ceh-39 (Homeobox protein ceh-39)
- ceh-44 (Homeobox protein cut-like ceh-44)
- ceh-41 (Homeobox domain-containing protein)
- ceh-88 (Homeobox domain-containing protein)
- ceh-100 (Homeobox domain-containing protein)
- ceh-48 (One cut domain family member)
- ceh-74 (Homeobox domain-containing protein)
- ceh-38 (Homeobox protein ceh-38;One cut domain family member)
- ceh-30 (Homeobox protein ceh-30)
- ceh-21 (Homeobox protein ceh-21)

Genes expressed here: enriched, WBPaper00065841 (186):
ser-7, D1022.2, W04A8.5, F58H7.11, K01A12.3, mboa-4, dmsr-6, dpf-2, F57C9.6, W09G12.10, lipl-6, cab-1, T28C12.1, AH9.6, glb-10, rga-6, iglr-3, VC27A7L.1, dhs-17, lgc-58, T26H5.10, D2096.5, Y55B1BR.6, flp-19, bug-1,
ins-18, tbx-2, zig-4, unc-80, flp-25, clec-12, lmp-2, nlp-88, F32B5.7, nab-1, srab-25, Y38F1A.4, Y54G2A.45, sro-1, npr-42, dmsr-2, nhr-126, ZK697.14, F28F9.3, linc-25, F09G8.5, pph-1, gpa-6, glb-14, cal-8,
F35D2.3, ctdh-1, K03A1.4, R11F4.2, clc-3, F32D1.11, clec-95, arrd-23, K04H4.5, slc-36.2, nca-2, R11G1.7, K10D3.4, nhr-99, fmi-1, glb-24, ZC250.4, tiam-1, scd-1, nssp-73, Y43F8C.11, frpr-18, vab-1, nhr-186, hot-4,
nlp-99, Y23B4A.1, plx-2, gly-2, flp-14, twnk-1, Y55F3C.13, unc-10, ZK616.1, C34B4.3, C46C11.3, T19A5.3, mgl-1, glb-16, T08G11.3, nssp-15, Y82E9BR.17, glb-15, nep-2, F19C7.8, dpy-7, T21C9.11, cal-3, C01G5.25, F36D4.1,
twk-48, F48E3.2, snt-5, K03A11.5, Y82E9BR.1, flp-7, C40H5.13, shk-1, ptr-18, dgk-5, rbf-1, exp-1, F20A1.2, smoc-1, Y45G5AM.6, R03G8.3, flp-16, F58H1.7, F11C7.6, fbxc-41, smp-2, C44H4.8, F40F8.5, tkr-1, F32D1.3,
flp-4, F44A6.4, glt-5, F26H9.5, plr-1, bigr-1, R11G1.1, gst-40, coel-1, madf-5, npr-29, dmsr-5, acr-17, dyc-1, F36H9.7, ZK1290.14, npr-21, C03D6.1, lgc-38, C39H7.2, flcn-1, gnrr-2, C08G9.1, glb-4, D2023.3,
snt-2, F59B8.1, Y17D7C.9, lhpp-1, nssp-88, flp-12, cpd-2, cpx-2, ssr-2, T27F6.10, F52D10.4, srdf-3, nssp-72, M7.12, flp-5, gar-3, ZC21.6, gmap-2, pqm-1, F54C9.7, W03G11.4, unc-68, glb-23, pde-3, K11D9.3,
cat-6, shc-2, ast-1, nlp-45, hst-3.2, cah-5, F58A3.4, nssp-84, T05C1.2, C54D10.5, anp-1

Identifier: WBbt:0004493
Parent terms: is a lumbar left ganglion neuron; is a LUA
